Organism: Homo sapiens
Source: Harmonizome dataset Pathway Commons Protein-Protein Interactions
Set type: interacting protein
Association: protein-protein associations from low-throughput or high-throughput protein-protein interaction data
Measurement: association by data aggregation

Genes (1):
HNF4A

Set: LHX6
LIM homeobox 6. This gene encodes a member of a large protein family that contains the LIM domain, a unique cysteine-rich zinc-binding domain. The encoded protein may function as a transcriptional regulator and may be involved in the control of differentiation and development of neural and lymphoid cells. Two alternatively spliced transcript variants encoding distinct isoforms have been described for this gene. Alternatively spliced transcript variants have been identified, but their biological validity has not been determined. [provided by RefSeq, Jul 2008] (NCBI Entrez Gene Database, 26468)
Link: http://www.ncbi.nlm.nih.gov/gene/26468
